# DRAP1 (DR1 associated protein 1)

Organism: Homo sapiens
Source: ChEA3 tissue library, urinary
Content: genes co-expressed with the factor in samples of this tissue

Co-expressed genes (300):
C11orf68, SNAPC2, MYDGF, FPGS, MSANTD3, BRMS1, URM1, CLIC1, YIF1A, DOHH, PFN1, TWF2, YKT6, GFUS, CCDC85B, SLC52A2, SMIM29, BCL7B, CFL1, RALY, TNIP2, IMP4, PPP1R14B, SHARPIN, TSR3,
TPD52L2, BCAR1, ZFPL1, PLIN3, EIF6, FAM174C, ACOT7, PPP1CA, SNX8, TMED9, SLC39A1, SH2D5, COTL1, PSMD2, RAB35, POLR2E, CTNNBL1, SCAMP3, AVEN, LGALS1, SDF4, BORCS8-MEF2B, RIC8A, RAB32, ZYX,
HRAS, DAPK3, KLF16, EMP3, DNTTIP1, TMEM222, MANBAL, SLC10A3, AP1S1, PFDN2, EHD1, TMSB10, LMAN2, NR2C2AP, UBTD1, CIAO2B, AP2M1, C11orf24, RPS6KA4, C11orf98, SSNA1, MRPL24, CHMP1A, RRAS, ALG3,
GSS, STX10, CCDC124, ACD, FDX2, TOMM34, PSMA7, AC004967.7, RHOC, TSPAN4, EFHD2, NFKBIE, PTGES2, ZNF668, RRS1, TMEM14C, PLOD3, CTB-60B18.15, RRP9, FLYWCH2, PSMC3, MAF1, DTD1, TRMT61A, AURKAIP1,
GSTO1, AP2S1, ST6GALNAC4, GUK1, DNPEP, PSMC5, ARF5, RGS20, TSPAN17, FBXW5, LSM10, PDAP1, TXN, CALR, DPM2, CDC34, FAM241B, IKBKG, DNLZ, ADRM1, TSPO, TRAF2, MLF2, AGPAT2, RAB5IF,
ARPC5L, ITPA, ARPC1B, B3GAT3, NAA20, PSMB7, CDC37, COMMD5, NTMT1, TUSC1, TEAD4, PUF60, TREX1, NCS1, CTU2, HOMER3, BABAM1, FJX1, TOR4A, PIGT, EXOSC4, EMC7, SYDE1, HSF1, SART1,
POLR2L, SURF4, MT2A, ADPRS, MAPKAP1, NCLN, TNFRSF12A, TIMM10, GALE, SLC39A7, ARPC1A, CYC1, IFRD2, MPG, SMS, MPV17L2, GNB2, FIBP, YWHAH, KEAP1, RER1, CARD19, NSUN5, ZDHHC12, SH3GL1,
BCAP31, PSMD13, CMC4, SHISA4, TMED1, MYL12A, SWI5, SLC66A1, LRRC42, SIRT6, STK32C, TMEM187, TAF6, AGTRAP, WDR46, PIGU, ATP5MF, LYPLA2, RASSF1, CCDC137, CD151, MRPL17, GMPPA, CD320, EDEM2,
SPHK1, TUBA1C, FBXL6, GPAA1, MRGBP, PHPT1, CPTP, SLC35B2, ZNF408, TMUB1, SGTA, TSSC4, COPE, C1orf122, TPRA1, ORMDL2, SLC25A22, POLD2, B4GALT2, PRADC1, FOSL1, BCAR3, PFDN6, TFE3, RAB13,
EBNA1BP2, CHCHD2, PFKP, TOR2A, TBCB, MRM1, WDR18, TUBB6, PLGRKT, HDGF, STX1A, DOLK, CLTB, ZNF524, COPS6, HGH1, NFKBIL1, MIIP, PPP1R7, DAD1, GAS2L1, ECE2, TRAPPC3, TMEM203, FSTL3,
APMAP, NSDHL, B4GALT7, ZNRD2, CLPP, MOSPD3, C19orf53, NUDT18, SAP30BP, PMS2P4, NUTF2, TALDO1, GPX4, RPN1, FTSJ1, BNIP1, PSMB4, MZT2B, CNPY3, TRIP6, COLGALT1, RNF113A, MGAT4B, NDUFB9, SLC38A12,
BUD31, OCIAD2, SLC75A1, YIPF2, VPS37C, TMEM109, PHETA1, ADCK5, CKLF, LMF2, S100A13, ASPHD1, HSPBP1, MAP2K3, RPL13AP20, ARPC3, BANF1, AIMP2, CHLSN, NUDC, TMEM186, TMEM208, RPL35, SF3B4, NDUFS5
